# GTF2IRD1 (GTF2I repeat domain containing 1)

Organism: Homo sapiens
Source: ChEA3 tissue library, innate immunity
Content: genes co-expressed with the factor in samples of this tissue

Co-expressed genes (300):
SAFB2, SLC6A8, DUSP8, INPP5A, RUSC2, MAST2, AXIN1, ZCCHC14, GDI1, SPTBN4, CILP2, POFUT2, ATN1, CAMSAP1, DLGAP4, MNMIP1, CRY1, SPAG9, DVL1, RAB22A, GPSM1, SOX13, THRA, KHDRBS3, BOD1,
MECP2, DNAJB2, AHDC1, MARK3, LAMA5, NUMBL, TOB2, GATAD2A, CELSR1, SS18L1, MARK4, RRAGD, MAP3K10, WHRN, PNMA6A, ZMIZ1, PPP1R37, NEDD4L, CLIP2, ITPKB, STRN4, NCS1, CDK11B, TCTN2, PARP6,
LUC7L, BRD1, NAA30, CBARP, FAM219A, PITPNC1, SSBP3, CSRNP2, LTBP3, RTN4, GSTM3, FARP1, TLE1, TRIM3, LMLN, PLXNA3, CSNK1D, EPB41L1, SAFB, UBE2H, ELFN1, AGPAT4, LINGO1, SEC62, VPS37B,
CNMD, CDC37L1, CEP170B, PBX3, BBS5, CAVIN4, MEX3D, DVL3, ACAP3, NOTCH3, SLC4A8, MFAP1, ADM, FERMT2, ZNF777, DYNLT2B, C1orf226, FZR1, CEP250, CTIF, NCK2, ANKRD11, ZNF830, CSNK1E, CACFD1,
TTYH3, WASL, TSC22D2, PPP2CB, CMBL, SYT7, SEZ6L2, DRAXIN, ABLIM3, TUBB2A, ZSCAN18, TRIO, WLS, SPTBN2, NPIPB3, TIMP2, YJEFN3, SYNGR1, MAP7D1, ANKRD6, DLG4, GOLGA7B, LRRC75B, C1orf198, CCDC92,
CELF5, CNOT12, PCGF3, NAV2, FAM3C, PHF13, FBLN5, FGFR1, WIPF2, STXBP1, VAPB, BASP1, MAPK8IP2, MT-ND6, MEGF8, SMTN, RP5-1187M17.10, MAP4K5, STX1B, ATXN2, EIF4E, VIM, MTSS2, RTL6, FAM193A,
ATAT1, TCEAL3, TEAD3, SYT5, RHBDL1, GNL1, CABLES2, NAT16, DNAJC6, SDF4, RTL8C, QRICH2, APBB1, SAMD8, PHC1, KPNA4, CDK20, FAM131B, GOLGA6L4, PPME1, RGMA, TMEM151A, C1orf216, RAB11FIP3, PHF24,
CH17-5A7.1, PTMS, SQSTM1, ZNRF3, DAB2IP, CCNL2, SLC29A4, SPEG, MAP3K12, MRC2, SETD5, FNDC4, KIAA0319, SAMD14, KIF21B, RUNDC3A, SRCIN1, ALDH7A1, MTMR7, DCHS1, SH3BP5, PAK4, SLC25A27, ADAMTS7, ARMCX4,
SLC22A23, DDX3Y, HIPK2, KCP, TTC28, FOXK2, TRMT5, NINL, C22orf23, TUBB3, BRSK1, DAG1, GOLGA6L5P, APC2, PAM, L1CAM, PLXNB3, UBTD2, SOX2, PNMA3, BRSK2, GNG4, RAB6B, ZFYVE28, RBM15B,
SEMA5B, MAGI2, SPIRE1, MAP4K3, GPRIN1, NLGN3, NYAP1, ATCAY, SEPTIN5, CASKIN1, KAZN, FAM168B, STRN3, B4GALNT4, CEP89, PITPNM3, ATP9A, BSN, RAB2A, YTHDF1, DOT1L, HABP4, PALM, ZNF395, NACC2,
RFTN2, CNTFR, NOS1AP, DDR1, HECW2, LRRC4B, DLG5, CELF6, LMX1B, NACAD, KCNJ4, FLCN, CAMTA1, B3GAT1, GPRASP3, LAMB2, MAPK8IP1, CC2D2A, GABRA2, GPC2, TMEM240, KIF1A, MRFAP1, LIPG, JAM2,
NLGN2, FAM171B, DPYSL4, SMIM13, TRIM24, CLSTN3, CACNG7, KALRN, RAB7A, TMEM151B, UPF3A, RP11-309L24.4, MKRN4P, BAIAP3, LHFPL6, GNAS, TERF2IP, DTX3, ADGRB2, DPF1, PCDHA4, ARK2C, NKAIN1, SHB, IRX5
